GO term: RNA polymerase II cis-regulatory region sequence-specific DNA binding, bending
Species: Schizosaccharomyces pombe
Database: Gene Ontology annotations
Description: Binding to a specific upstream regulatory DNA sequence (transcription factor recognition sequence or binding site) located in cis relative to the transcription start site (i.e., on the same strand of DNA) of a gene transcribed by RNA polymerase II, and distorting the original structure of DNA, typically a straight helix, into a bend, or increasing the bend if the original structure was intrinsically bent due to its sequence.
Identifier: GO:0044377
Parent terms: is a RNA polymerase II cis-regulatory region sequence-specific DNA binding; is a sequence-specific DNA binding, bending
Aspect: molecular function
Evidence codes: IDA direct assay

Genes annotated directly (2):
- mat1-Mc (M-specific transcription factor Mc): enables, IDA PMID:9233811
- ste11 (DNA-binding transcription factor Ste11): enables, IDA PMID:10867006
